Organism: Homo sapiens
Source: Enrichr library ARCHS4 Kinases Coexp
Set type: genes whose expression correlates most with the named gene across public RNA-seq samples
Resource: http://amp.pharm.mssm.edu/archs4

Genes (299):
ABCE1, ACACA, ACLY, ADGRA3, ADH5, AEN, AHCTF1, AHCY, AL590762.7, ALDH18A1, AMD1, ANAPC1, ANLN, ARFGEF1, ARFGEF2, ARHGAP11A, ARHGAP12, ASCC3, ASPM, ASXL2, ATP11B, ATP11C, BEND4, BLTP1, BLTP2,
BMS1, BUB1, BUB1B, CANX, CAPRIN1, CCDC117, CCNA2, CCNB1, CCNB2, CCNE1, CCNT2, CCNYL1, CCT2, CCT3, CCT4, CCT5, CCT6A, CCT7, CCT8, CDC20, CDC25A, CDC6, CDCA5, CDCA7, CDR2,
CKAP5, CLOCK, CLTC, CNOT1, COG3, CRYGD, CSDE1, CSE1L, CTNNB1, CTPS1, DCP2, DDB1, DDX21, DDX23, DESI2, DHX15, DHX33, DHX9, DIDO1, DNAJC13, ECPAS, ECT2, EEF1G, EIF3B, EIF4B,
EIF4G1, EIF4H, ELOVL5, EPRS1, ERMP1, ESPL1, ESYT1, ETF1, FAM199X, FANCI, FASTKD5, FBXO28, FBXW2, FOXM1, FUBP1, FXR1, G3BP1, G3BP2, GART, GCN1, GPSM2, GSPT1, GTF2IP4, GTF3C1, HASPIN,
HEATR1, HECTD1, HJURP, HMGB1P27, HMGN1P8, HNRNPC, HNRNPF, HNRNPU, HSD17B4, HSP90AB1, HSP90B1, HSPA8, HSPA9, HSPD1, HUWE1, IARS1, IARS2, ICE1, ILF2, INCENP, IPO5, IPO7, IQGAP1, JADE3, KDM1A,
KHDC3L, KIF11, KIF20A, KIF23, KIF2C, KPNB1, LARP1, LARP4, LMAN1, LMNB1, LRBA, LRPPRC, LTN1, MAN2A1, MAPRE1, MATR3, MCM2, MCM4, MCM6, MCMBP, MED13, MELK, METAP2, MLEC, MSH2,
MSH6, MTHFD1L, MTND4P15, MTOR, MTREX, MYBL2, NAA50, NARS1, NCAPD2, NCAPG, NCAPG2, NCKAP1, NDC1, NEMP1, NFE2L3, NIF3L1, NLE1, NOLC1, NONO, NOP9, NPM1, NSD1, NSMAF, NSUN2, NUDT21,
NUFIP2, NUP133, NUP153, NUP155, NUP160, NUP188, NUP205, NUP58, OPA1, ORC1, PAICS, PALB2, PDCD11, PDS5A, PHF3, PIP5K1A, PKN2, POLA1, POLDIP3, POU5F1, PPIAP32, PPP4R2, PPP6R3, PRKCI, PRPF8,
PSME3, PSME4, PTPN11, PUS7, QTRT2, RACGAP1, RAD21, RAD23B, RAN, RANBP2, RBBP7, RBM12, RBM15, RCC2, REST, RFC3, RFWD3, RIF1, RLIM, RNPEP, RP11-174O3.1, RP11-345I18.4, RP11-669B18.1, RP11-763B22.7, RP11-797J4.1,
RP11-829H16.5, RPAP3, RPL4, RPLP0, RPN1, RPSA, RRM2, RRP1B, SELENOI, SERBP1, SF3A3, SF3B3, SIRT1, SLC16A1, SLC71A2, SLMAP, SMARCA5, SMC4, SMCO2, SOX15, SP3, SPAG5, SPTLC1, SRSF1, SSRP1,
ST13, STT3B, SUPT16H, SYNCRIP, TAF4B, TAF5, TARS1, TASOR2, TBC1D1, TCP1, TEAD4, TENT5B, TFRC, THAP9, TIMELESS, TM9SF3, TMPO, TNKS2, TNPO1, TOB2P1, TOMM70, TOPBP1, TPX2, TRIM28, TRIP12,
UBE3C, UBQLN1, UBR4, UBR5, UGGT1, URB2, USO1, USP1, USP7, VCP, VIRMA, VN1R87P, VPS13D, WAPL, WDR3, WDR36, WDR43, XPO1, XPO5, XPOT, XRCC5, XRCC6, ZNF367, ZNF407

Set: PIK3R4 human kinase ARCHS4 coexpression
